# Diseases Of Glycosylation R-HSA-3781865

Organism: Homo sapiens
Source: Enrichr library Reactome 2022
Set type: genes taking part in a curated pathway
Resource: https://reactome.org/download-data

Genes (143):
- DPM1 (dolichyl-phosphate mannosyltransferase subunit 1, catalytic)
- SEMA5A (semaphorin 5A)
- SPON1 (spondin 1)
- ADAMTSL5 (ADAMTS like 5)
- ALG13 (ALG13 UDP-N-acetylglucosaminyltransferase subunit)
- HEXB (hexosaminidase subunit beta)
- ALG14 (ALG14 UDP-N-acetylglucosaminyltransferase subunit)
- GALE (UDP-galactose-4-epimerase)
- OMD (osteomodulin)
- ADAMTS6 (ADAM metallopeptidase with thrombospondin type 1 motif 6)
- MPDU1 (mannose-P-dolichol utilization defect 1)
- PRELP (proline and arginine rich end leucine rich repeat protein)
- ALG2 (ALG2 alpha-1,3/1,6-mannosyltransferase)
- EGFL7 (EGF like domain multiple 7)
- ADAMTS4 (ADAM metallopeptidase with thrombospondin type 1 motif 4)
- ALG3 (ALG3 alpha-1,3- mannosyltransferase)
- SDC2 (syndecan 2)
- THSD1 (thrombospondin type 1 domain containing 1)
- PGM1 (phosphoglucomutase 1)
- THSD7B (thrombospondin type 1 domain containing 7B)
- HSPG2 (heparan sulfate proteoglycan 2)
- CHST3 (carbohydrate sulfotransferase 3)
- DCN (decorin)
- GLB1 (galactosidase beta 1)
- CHST6 (carbohydrate sulfotransferase 6)
- ALG11 (ALG11 alpha-1,2-mannosyltransferase)
- C1GALT1 (core 1 synthase, glycoprotein-N-acetylgalactosamine 3-beta-galactosyltransferase 1)
- MUC3B (mucin 3B, cell surface associated)
- SEMA5B (semaphorin 5B)
- MUC1 (mucin 1, cell surface associated)
- DPM2 (dolichyl-phosphate mannosyltransferase subunit 2, regulatory)
- ADAMTS8 (ADAM metallopeptidase with thrombospondin type 1 motif 8)
- LUM (lumican)
- RFT1 (RFT1 glycolipid translocator homolog)
- GALNT3 (polypeptide N-acetylgalactosaminyltransferase 3)
- MUC6 (mucin 6, oligomeric mucus/gel-forming (gene/pseudogene))
- NOTCH1 (notch receptor 1)
- B3GLCT (beta 3-glucosyltransferase)
- GPC1 (glypican 1)
- MUC4 (mucin 4, cell surface associated)
- ST3GAL3 (ST3 beta-galactoside alpha-2,3-sialyltransferase 3)
- ADAMTS16 (ADAM metallopeptidase with thrombospondin type 1 motif 16)
- NUS1 (NUS1 dehydrodolichyl diphosphate synthase subunit)
- SPON2 (spondin 2)
- ADAMTSL1 (ADAMTS like 1)
- SLPI (secretory leukocyte peptidase inhibitor)
- GFPT1 (glutamine--fructose-6-phosphate transaminase 1)
- POMT1 (protein O-mannosyltransferase 1)
- THSD7A (thrombospondin type 1 domain containing 7A)
- GALNT12 (polypeptide N-acetylgalactosaminyltransferase 12)
- HEXA (hexosaminidase subunit alpha)
- GPC6 (glypican 6)
- ADAMTS17 (ADAM metallopeptidase with thrombospondin type 1 motif 17)
- CSPG4 (chondroitin sulfate proteoglycan 4)
- MUCL1 (mucin like 1)
- B4GAT1 (beta-1,4-glucuronyltransferase 1)
- DPAGT1 (dolichyl-phosphate N-acetylglucosaminephosphotransferase 1)
- POMT2 (protein O-mannosyltransferase 2)
- GALT (galactose-1-phosphate uridylyltransferase)
- ADAMTS15 (ADAM metallopeptidase with thrombospondin type 1 motif 15)
- ADAMTS5 (ADAM metallopeptidase with thrombospondin type 1 motif 5)
- NOTCH4 (notch receptor 4)
- MAN1B1 (mannosidase alpha class 1B member 1)
- OGN (osteoglycin)
- CSPG5 (chondroitin sulfate proteoglycan 5)
- LFNG (LFNG O-fucosylpeptide 3-beta-N-acetylglucosaminyltransferase)
- THSD4 (thrombospondin type 1 domain containing 4)
- ADAMTS2 (ADAM metallopeptidase with thrombospondin type 1 motif 2)
- GALK1 (galactokinase 1)
- NCAN (neurocan)
- THBS2 (thrombospondin 2)
- MUC20 (mucin 20, cell surface associated)
- DAG1 (dystroglycan 1)
- ADAMTSL2 (ADAMTS like 2)
- MUC16 (mucin 16, cell surface associated)
- BGN (biglycan)
- B3GAT3 (beta-1,3-glucuronyltransferase 3)
- ADAMTS18 (ADAM metallopeptidase with thrombospondin type 1 motif 18)
- MOGS (mannosyl-oligosaccharide glucosidase)
- ADAMTS10 (ADAM metallopeptidase with thrombospondin type 1 motif 10)
- FMOD (fibromodulin)
- ADAMTS12 (ADAM metallopeptidase with thrombospondin type 1 motif 12)
- MUC17 (mucin 17, cell surface associated)
- MUC5B (mucin 5B, oligomeric mucus/gel-forming)
- ADAMTS13 (ADAM metallopeptidase with thrombospondin type 1 motif 13)
- POMGNT1 (protein O-linked mannose N-acetylglucosaminyltransferase 1 (beta 1,2-))
- CHST14 (carbohydrate sulfotransferase 14)
- ADAMTS7 (ADAM metallopeptidase with thrombospondin type 1 motif 7)
- ADAMTS20 (ADAM metallopeptidase with thrombospondin type 1 motif 20)
- GNE (glucosamine (UDP-N-acetyl)-2-epimerase/N-acetylmannosamine kinase)
- MUC5AC (mucin 5AC, oligomeric mucus/gel-forming)
- B3GALT6 (beta-1,3-galactosyltransferase 6)
- ALG1 (ALG1 chitobiosyldiphosphodolichol beta-mannosyltransferase)
- MUC13 (mucin 13, cell surface associated)
- MUC21 (mucin 21, cell surface associated)
- ALG8 (ALG8 alpha-1,3-glucosyltransferase)
- GPC5 (glypican 5)
- ALG6 (ALG6 alpha-1,3-glucosyltransferase)
- THBS1 (thrombospondin 1)
- KERA (keratocan)
- MUC2 (mucin 2, oligomeric mucus/gel-forming)
- ADAMTSL3 (ADAMTS like 3)
- SBSPON (somatomedin B and thrombospondin type 1 domain containing)
- PAPSS2 (3'-phosphoadenosine 5'-phosphosulfate synthase 2)
- ADAMTSL4 (ADAMTS like 4)
- ADAMTS3 (ADAM metallopeptidase with thrombospondin type 1 motif 3)
- SDC3 (syndecan 3)
- ADAMTS14 (ADAM metallopeptidase with thrombospondin type 1 motif 14)
- EXT1 (exostosin glycosyltransferase 1)
- ADAMTS9 (ADAM metallopeptidase with thrombospondin type 1 motif 9)
- GPC3 (glypican 3)
- MUC19 (mucin 19, oligomeric (gene/pseudogene))
- B4GALT7 (beta-1,4-galactosyltransferase 7)
- BCAN (brevican)
- SRD5A3 (steroid 5 alpha-reductase 3)
- GPC2 (glypican 2)
- MUC12 (mucin 12, cell surface associated)
- MUC15 (mucin 15, cell surface associated)
- NOTCH3 (notch receptor 3)
- ALG12 (ALG12 alpha-1,6-mannosyltransferase)
- NOTCH2 (notch receptor 2)
- AGRN (agrin)
- CHSY1 (chondroitin sulfate synthase 1)
- GPC4 (glypican 4)
- ALG9 (ALG9 alpha-1,2-mannosyltransferase)
- CFP (complement factor properdin)
- MOGAT2 (monoacylglycerol O-acyltransferase 2)
- ADAMTS19 (ADAM metallopeptidase with thrombospondin type 1 motif 19)
- C1GALT1C1 (C1GALT1 specific chaperone 1)
- PMM2 (phosphomannomutase 2)
- B4GALT1 (beta-1,4-galactosyltransferase 1)
- DPM3 (dolichyl-phosphate mannosyltransferase subunit 3, regulatory)
- ACAN (aggrecan)
- DOLK (dolichol kinase)
- CTSA (cathepsin A)
- SDC1 (syndecan 1)
- LARGE1 (LARGE xylosyl- and glucuronyltransferase 1)
- SLC26A2 (solute carrier family 26 member 2)
- MUC7 (mucin 7, secreted)
- VCAN (versican)
- ADAMTS1 (ADAM metallopeptidase with thrombospondin type 1 motif 1)
- DHDDS (dehydrodolichyl diphosphate synthase subunit)
- SDC4 (syndecan 4)
